Organism: Gallus gallus
Source: Gene Ontology annotations
Aspect: biological process
Evidence codes: IEA electronic annotation

Genes annotated directly: involved in, IEA (4):
- ATG14 (autophagy related 14)
- AMBRA1 (autophagy and beclin 1 regulator 1)
- SQSTM1 (sequestosome 1)
- BECN1 (beclin 1)

GO term: response to mitochondrial depolarisation
Any process that results in a change in state or activity of a cell (in terms of movement, secretion, enzyme production, gene expression, etc.) in response to the depolarization of one or more mitochondria.
Identifier: GO:0098780
Parent terms: is a cellular response to stress
